Phenotype: resistance to chemicals: absent (Congo Red)
Species: Candida albicans SC5314
Database: Candida Genome Database phenotype annotations
Parent terms: is a resistance to chemicals: absent

Genes whose perturbation gives this phenotype (1):
- ARP2 (actin-related protein 2): null, homozygous diploid, classical genetics PMID:20141603
